# AP-2 adaptor complex

Organism: Gallus gallus
Source: Gene Ontology annotations
Aspect: cellular component
Evidence codes: IBA biological aspect of ancestor; IEA electronic annotation

A heterotetrameric AP-type membrane coat adaptor complex that consists of alpha, beta2, mu2 and sigma2 subunits, and links clathrin to the membrane surface of a vesicle, and the cargo receptors during receptor/clathrin mediated endocytosis. Vesicles with AP-2-containing coats are normally found primarily near the plasma membrane, on endocytic vesicles. In at least humans, the AP-2 complex can be heterogeneric due to the existence of multiple subunit isoforms encoded by different alpha genes (alphaA and alphaC).

Genes annotated directly (5):
- EPS15 (epidermal growth factor receptor pathway substrate 15): part of, IEA
- AP2B1 (adaptor related protein complex 2 beta 1 subunit): part of, IBA; IEA
- AP2A2 (adaptor related protein complex 2 alpha 2 subunit): part of, IEA
- TBC1D5 (TBC1 domain family member 5): colocalizes with, IEA
- AP2S1 (adaptor related protein complex 2 sigma 1 subunit): part of, IEA

Genes annotated directly: part of, IBA (4):
AP2M1 SLC18A3 STON1 STON2

Identifier: GO:0030122
Synonyms: HA2; HA2 clathrin adaptor
Parent terms: is a clathrin adaptor complex; is a plasma membrane protein complex; part of clathrin coat of endocytic vesicle; part of clathrin coat of coated pit
